# neurodevelopmental disorder with dysmorphic facies, brain anomalies, and seizures

Organism: Rattus norvegicus
Source: Rat Genome Database disease ontology annotations
Evidence codes: ISO sequence orthology

An autosomal recessive intellectual developmental disorder characterized by microcephaly, impaired intellectual development, seizures, brain abnormalities seen on MRI, and variable dysmorphic facial features that has material basis in homozygous or compound heterozygous mutation in the GTF3C3 gene on chromosome 2q33.

Genes annotated directly (1):
- Gtf3c3 (general transcription factor IIIC subunit 3): ISO from OMIM; ISO from ClinVar PMID:25741868

Identifier: DOID:0070810
Synonyms: NEDFBS
Parent terms: is a autosomal recessive intellectual developmental disorder; is a microcephaly; is a Facies
